GO term: protein-DNA covalent cross-linking activity
Species: Bos taurus
Database: Gene Ontology annotations
Description: Catalysis of the cross-link between a protein and a DNA abasic site, forming a thiazolidine linkage between a DNA ring-opened abasic site and the alpha-amino and sulfhydryl substituents of cysteine residue of the protein.
Identifier: GO:0160129
Parent terms: is a lyase activity
Aspect: molecular function
Evidence codes: IEA electronic annotation

Genes annotated directly (1):
- HMCES (5-hydroxymethylcytosine binding, ES cell specific): enables, IEA
